NR4A1 (nuclear receptor subfamily 4 group A member 1)
Homo sapiens, ChEA3 tissue library, liver

Content: genes co-expressed with the factor in samples of this tissue

Co-expressed genes (300):
FOSB, EGR1, PLK3, TAMALIN, CD83, RELT, C5AR1, CEBPB, FMNL1, EGR4, KLF2, SPI1, OSM, MMP25, NLRP3, SLC11A1, MMP9, AZU1, ELANE, LTF, RETN, OR2B11, PRTN3, DEFA1B, CEBPE,
RAB44, PRRT4, PGLYRP1, CTSG, SLC38A9, OTUD1, GPR84, IGHV3-72, MLNR, CA1, IL1B, IGHV3-54, OSCAR, DEFA3, DEFA1, BPI, MPO, HK3, RP11-192H23.4, IRS2, NCF1B, ZC3H12A, PRAM1, CH17-60O17.7, GPR132,
NCF1, MTCYBP22, WAS, IGHJ3P, DEFA4, RP11-1166P10.8, C15orf40, DOK3, LLNLF-173C4.2, IGHA2, LILRB2, ITGAX, RP11-229P13.27, MMP8, IGHG2, CFAP144P2, FCAR, FBXL14, NTNG2, EGR3, IGHV3-7, LILRB3, IGHJ1, TNK2, TNF,
MXD1, IGHV3-71, KLF4, LMTK1, IL1R2, ITPRIP, JUN, NR4A2, F8A2, ELL, IGHJ3, CCL3L3, CEACAM4, IGHV3OR16-9, KDM6B, TNFAIP3, AC018755.18, SEMA4A, IGLV3-6, APOBR, C10orf55, FPR2, JUND, NFAM1, NR4A3,
IGHJ2P, MEFV, MMP19, TLNRD1, ARHGAP4, IGHV3-25, IGHJ2, MIDN, GMIP, FUT7, PER1, FAM157A, JUNB, PLEKHO2, CSF3R, NFKBID, ITGAM, AGAP2, PLAUR, ASTL, GPR15, ADGRG3, IGHA1, IGHV3-76, SOCS3,
CTB-14A14.1, SBNO2, IGHV3-35, NCF4, RP1-229K20.5, BAG3, SH2B2, NCF1C, RASGRP4, FPR1, TNFRSF1B, RP1-85D24.3, SEMA6B, SLC15A3, HLA-DPA2, HCK, MAP1S, MS4A3, IGHV3-23, CSRNP1, SNAI1, PFKFB3, CCRL2, CCDC88B, RNASE2,
SERPINB10, IGHV2OR16-5, RP11-12A2.1, AC010184.1, IGHV3OR16-16, IGLV8-61, NFATC1, FOLR3, ATP2A3, RNF122, HSPA7, DYNLT4, ARRB2, HBEGF, CSF2RB, SLC43A2, THBD, IGLV7-43, IGLV10-54, MYADM, IER2, PEAK3, IGHD3-22, PDE4B, IGHV3-47,
IGHJ4, IL17RA, IGHV3-19, IER5, JAK3, RP11-398A8.2, BBS5, IGHEP1, GPR27, RIN3, PADI2, DENND3, STAB1, NLRP12, IGHV4-4, IGKV7-3, EGR2, PNPLA1, ALOX5, GADD45B, PTPRE, ZCCHC13, CD177, PLCB2, CEACAM8,
CEND1P1, HBD, CLEC4E, RP11-644F5.17, SAP25, CYTH4, IGHV3-6, LRRC25, KLHL21, ZFP36, TREM1, OR1I1, IGHV3-38, IGHV3-60, IGHM, IGHV3-66, RP11-326K13.2, IGHV1-45, CXCR1, GPR183, ATG2A, AC005040.3, METRNL, BTBD19, KRTAP17-1,
IGHV5-51, RGL4, RASSF2, RP11-65B23.3, TRIM77BP, RP11-361F19.1, MARK2P14, RARA, IGHV3-75, ZYX, FGD2, ARC, AP5B1, EIF4A3P1, ACOD1, CCL3L1, EREG, CH17-224D4.2, B3GNT8, BICD1P1, CFP, RGS19, RNASE3, ZNF877P, IL10,
SLC4A1APP2, RP5-1125M8.3, IGKV2-38, NFKB2, MEF2B, STX11, RP5-892F13.2, IGHV3-52, RFX2, TRPM2, IGHJ5, LL22NC03-88E1.18, LILRA2, PPP1R15A, CH17-212P11.4, NFKBIZ, RP11-815I9.3, LILRA6, EHD1, FOSL2, FBRS, BCL2A1, VENTX, ATG16L2, UBALD1,
NCF2, MAP2K3, IGKV1-22, TNFAIP2, IGHV3-41, PLEKHM1P1, ATF3, CLEC5A, RFLNB, TSC22D2, ABCA13, MTND1P18, HRH2, FCN1, NTF6A, LILRA5, TGFB1, FCHO1, LCP2, ABTB1, LINGO3, PRSS57, CAMP, MYO1F, VPS37B
